cd40 receptor complex
Homo sapiens, Harmonizome dataset GO Cellular Component Annotations 2015

A protein complex that contains at least CD40 (a cell surface receptor of the tumour necrosis factor receptor (TNFR) superfamily), and other signaling molecules. (Gene Ontology, GO_0035631)

Link: http://amigo.geneontology.org/amigo/term/GO:0035631
Set type: cellular component

Genes (11):
- BIRC2 (baculoviral IAP repeat containing 2)
- CD40 (CD40 molecule)
- CHUK (component of inhibitor of nuclear factor kappa B kinase complex)
- DIABLO (diablo IAP-binding mitochondrial protein)
- HTRA2 (HtrA serine peptidase 2)
- IKBKB (inhibitor of nuclear factor kappa B kinase subunit beta)
- RNF31 (ring finger protein 31)
- TRAF2 (TNF receptor associated factor 2)
- TRAF3 (TNF receptor associated factor 3)
- TRAF5 (TNF receptor associated factor 5)
- TRAF6 (TNF receptor associated factor 6)
